# UBTF (upstream binding transcription factor) (part 2 of 4)

Organism: Homo sapiens
Source: TFLink, small- and large-scale evidence

Targets, continued:
EID3, EIF1AD, EIF1AX, EIF1B, EIF2A, EIF2AK1, EIF2AK2, EIF2AK3, EIF2AK4, EIF2B1, EIF2B2, EIF2B3, EIF2B4, EIF2B5, EIF2D, EIF2S1, EIF2S2, EIF3A, EIF3B, EIF3D, EIF3E, EIF3F, EIF3G, EIF3I, EIF3J,
EIF3K, EIF3L, EIF3M, EIF4A1, EIF4A2, EIF4A3, EIF4B, EIF4E1B, EIF4E2, EIF4E3, EIF4EBP2, EIF4EBP3, EIF4ENIF1, EIF4G1, EIF4G2, EIF4G3, EIF4H, EIF5, EIF5A, EIF5A2, EIF5B, EIPR1, ELAC1, ELAC2, ELANE,
ELAPOR1, ELAPOR2, ELAVL1, ELAVL2, ELF1, ELF2, ELF4, ELFN2, ELK1, ELK3, ELK4, ELL, ELL3, ELMO2, ELMOD1, ELMOD3, ELOA, ELOB, ELOC, ELOF1, ELOVL1, ELOVL2, ELOVL3, ELOVL7, ELP1,
ELP2, ELP5, ELP6, EMB, EMC1, EMC10, EMC2, EMC3, EMC4, EMC6, EMC7, EMC8, EMC9, EMD, EME1, EME2, EMG1, EMID1, EMILIN1, EMILIN2, EML1, EML2, EML3, EML4, EML5,
EML6, EMP1, EMP2, EMP3, EMSY, EMX1, EMX2, EN1, ENAH, ENDOD1, ENDOG, ENDOV, ENGASE, ENHO, ENKD1, ENKUR, ENO1, ENO2, ENO3, ENO4, ENOPH1, ENOSF1, ENOX1, ENPP1, ENPP3,
ENSA, ENTPD3, ENTPD4, ENTPD6, ENTPD7, ENTR1, ENTREP2, ENTREP3, ENY2, EOGT, EOLA2, EOMES, EP300, EP400, EPB41, EPB41L1, EPB41L2, EPB41L3, EPB41L4A, EPB41L4B, EPB41L5, EPC1, EPC2, EPDR1, EPG5,
EPHA5, EPHA6, EPHB1, EPHB2, EPHB4, EPHB6, EPHX1, EPHX2, EPHX4, EPM2A, EPM2AIP1, EPN1, EPN3, EPOP, EPOR, EPRS1, EPS15, EPS15L1, EPS8, EPS8L1, EPS8L2, EPSTI1, ERAL1, ERAP1, ERBB2,
ERBB3, ERBIN, ERC1, ERC2, ERCC1, ERCC2, ERCC3, ERCC4, ERCC5, ERCC6, ERCC6L2, ERCC8, EREG, ERF, ERFE, ERFL, ERG, ERG28, ERGIC1, ERGIC2, ERI1, ERI2, ERI3, ERICH1, ERICH5,
ERICH6, ERLEC1, ERLIN1, ERLIN2, ERMAP, ERMARD, ERMN, ERMP1, ERN1, ERO1A, ERO1B, ERP29, ERP44, ERRFI1, ERV3-1, ERVK3-1, ERVV-1, ESAM, ESCO1, ESCO2, ESD, ESF1, ESPL1, ESPN, ESR1,
ESR2, ESRP1, ESRP2, ESRRA, ESS2, ESYT1, ESYT2, ESYT3, ETAA1, ETF1, ETFA, ETFB, ETFBKMT, ETFDH, ETFRF1, ETHE1, ETNK1, ETNK2, ETS1, ETS2, ETV1, ETV3, ETV4, ETV6, ETV7,
EVA1B, EVA1C, EVC, EVC2, EVI5L, EVPL, EVPLL, EVX1, EWSR1, EXD1, EXD2, EXD3, EXO1, EXO5, EXOC1, EXOC1L, EXOC2, EXOC3, EXOC3L1, EXOC3L2, EXOC3L4, EXOC5, EXOC7, EXOC8, EXOG,
EXOSC1, EXOSC2, EXOSC3, EXOSC4, EXOSC6, EXOSC7, EXOSC8, EXOSC9, EXT1, EXT2, EXTL2, EXTL3, EYA1, EYA3, EZH1, EZH2, EZR, F11R, F12, F2R, F2RL3, F3, F5, F8, FA2H,
FAABTP, FAAH, FAAP20, FAAP24, FABP3, FADD, FADS1, FADS2, FAF1, FAF2, FAHD1, FAHD2A, FAIM, FAM107B, FAM110A, FAM110C, FAM111A, FAM111B, FAM114A1, FAM114A2, FAM117A, FAM117B, FAM120A, FAM120A2P, FAM120AOS,
FAM120B, FAM120C, FAM124A, FAM124B, FAM131A, FAM131B, FAM133A, FAM133B, FAM13A, FAM13B, FAM13C, FAM149A, FAM149B1, FAM151B, FAM161A, FAM161B, FAM162A, FAM167A, FAM168A, FAM168B, FAM169A, FAM171A1, FAM171A2, FAM171B, FAM174A,
FAM174B, FAM174C, FAM177A1, FAM181A, FAM181B, FAM184A, FAM187A, FAM193A, FAM193B, FAM199X, FAM204A, FAM20A, FAM20B, FAM20C, FAM216A, FAM217B, FAM219A, FAM219B, FAM220A, FAM221A, FAM221B, FAM222A, FAM222B, FAM227A, FAM227B,
FAM228B, FAM229A, FAM229B, FAM234B, FAM237B, FAM241A, FAM241B, FAM24B, FAM3A, FAM3C, FAM3D, FAM43A, FAM47E, FAM50A, FAM53A, FAM53B, FAM53C, FAM76A, FAM76B, FAM78A, FAM78B, FAM81A, FAM86B1, FAM89A, FAM89B,
FAM8A1, FAM91A1, FAN1, FANCA, FANCB, FANCC, FANCD2, FANCE, FANCG, FANCI, FANCL, FANCM, FANK1, FAR1, FAR2, FARP1, FARS2, FARSA, FASN, FASTK, FASTKD3, FASTKD4, FASTKD5, FAT1, FAT4,
FAU, FAXC, FBF1, FBH1, FBL, FBLL1, FBLN1, FBLN2, FBLN5, FBN1, FBN2, FBRS, FBRSL1, FBXL12, FBXL13, FBXL14, FBXL16, FBXL17, FBXL18, FBXL19, FBXL2, FBXL3, FBXL5, FBXL6, FBXL7,
FBXL8, FBXL9P, FBXO10, FBXO11, FBXO15, FBXO17, FBXO2, FBXO21, FBXO22, FBXO24, FBXO25, FBXO27, FBXO28, FBXO3, FBXO30, FBXO31, FBXO32, FBXO33, FBXO34, FBXO36, FBXO38, FBXO4, FBXO41, FBXO42, FBXO43,
FBXO44, FBXO45, FBXO46, FBXO48, FBXO5, FBXO6, FBXO7, FBXO8, FBXO9, FBXW11, FBXW2, FBXW5, FBXW7, FBXW8, FBXW9, FCF1, FCGR2A, FCGRT, FCHO2, FCHSD2, FCMR, FCSK, FDFT1, FDX1, FDX2,
FDXACB1, FDXR, FECH, FEM1A, FEM1B, FEN1, FER, FERMT1, FERMT2, FERMT3, FERRY3, FEV, FEZ1, FEZF1, FFAR4, FGD1, FGD2, FGD3, FGD4, FGD6, FGF1, FGF11, FGF12, FGF14, FGF17,
FGF18, FGF2, FGF21, FGF22, FGF5, FGF8, FGF9, FGFBP3, FGFR1, FGFR1OP2, FGFR2, FGFR3, FGFR4, FGFRL1, FGGY, FGL2, FH, FHDC1, FHIP1A, FHIP1B, FHIP2A, FHIP2B, FHL1, FHL2, FHOD1,
FHOD3, FIBCD1, FIBP, FICD, FIG4, FIGN, FIGNL1, FILIP1L, FIMP1, FIP1L1, FIS1, FITM2, FIZ1, FJX1, FKBP10, FKBP14, FKBP15, FKBP1A, FKBP1B, FKBP2, FKBP3, FKBP4, FKBP5, FKBP7, FKBP8,
FKBP9, FKBPL, FKRP, FKTN, FLAD1, FLCN, FLI1, FLII, FLNB, FLNC, FLOT1, FLOT2, FLRT2, FLRT3, FLT1, FLT3, FLT3LG, FLVCR1, FLVCR2, FLYWCH1, FLYWCH2, FMC1, FMN1, FMNL2, FMO5,
FMR1, FN1, FN3K, FNBP1, FNBP1L, FNBP4, FNDC1, FNDC10, FNDC11, FNDC3A, FNDC3B, FNDC4, FNDC5, FNDC8, FNIP1, FNIP2, FNTA, FNTB, FOLH1, FOLR3, FOS, FOSB, FOSL1, FOSL2, FOXA1,
FOXA2, FOXA3, FOXB2, FOXC1, FOXD1, FOXD3, FOXE1, FOXF1, FOXH1, FOXJ2, FOXJ3, FOXK1, FOXK2, FOXL1, FOXL2, FOXL2NB, FOXM1, FOXN2, FOXN3, FOXO1, FOXO3, FOXO6, FOXP1, FOXP4, FOXQ1,
FOXRED1, FOXS1, FPGS, FRA10AC1, FRAS1, FRAT1, FRAT2, FRG1, FRMD3, FRMD4A, FRMD4B, FRMD5, FRMD6, FRMD8, FRMPD1, FRRS1, FRS2, FRS3, FRY, FRYL, FRZB, FSAF1, FSCN1, FSCN2, FSD1L,
FSIP1, FST, FSTL1, FSTL3, FSTL5, FTCD, FTCDNL1, FTH1, FTL, FTO, FTSJ3, FUBP1, FUCA1, FUCA2, FUNDC1, FUNDC2, FURIN, FUS, FUT1, FUT4, FUT8, FUZ, FXN, FXR1, FXR2,
FXYD5, FXYD7, FYCO1, FYN, FYRD1, FYTTD1, FZD1, FZD2, FZD3, FZD4, FZD5, FZD6, FZD7, FZD8, FZD9, FZR1, G0S2, G2E3, G3BP1, G3BP2, G6PC3, G6PD, GAA, GAB1, GABARAPL1,
GABARAPL2, GABBR1, GABBR2, GABPA, GABPB1, GABPB2, GABRA5, GABRE, GABRG3, GABRQ, GAD1, GADD45A, GADD45B, GADD45GIP1, GADL1, GAK, GAL3ST4, GALC, GALE, GALK1, GALK2, GALNS, GALNT1, GALNT10, GALNT11,
GALNT12, GALNT13, GALNT14, GALNT15, GALNT16, GALNT18, GALNT4, GALNT5, GALNT6, GALNT7, GALR1, GALR2, GALT, GAMT, GAN, GANC, GAP43, GAPDH, GAPVD1, GAR1, GAREM1, GAREM2, GARIN2, GARIN5A, GARRE1,
GARS1, GART, GAS1, GAS2, GAS2L1, GAS2L3, GAS7, GASK1A, GASK1B, GATA1, GATA5, GATA6, GATAD1, GATAD2A, GATAD2B, GATC, GATD1, GATM, GBA1, GBA2, GBF1, GBGT1, GBP3, GBX1, GBX2,
GCA, GCAT, GCC2, GCDH, GCFC2, GCH1, GCHFR, GCKR, GCLC, GCLM, GCN1, GCSH, GDAP1, GDAP2, GDE1, GDF11, GDF15, GDF2, GDF5, GDF6, GDF7, GDF9, GDI1, GDI2, GDPD1,
GDPD5, GDPGP1, GEM, GEMIN4, GEMIN5, GEMIN6, GEMIN7, GEMIN8, GEN1, GET1, GET4, GFAP, GFER, GFI1, GFI1B, GFM1, GFM2, GFOD1, GFPT1, GFPT2, GFRA1, GFRA2, GFUS, GFY, GGA1,
GGA2, GGA3, GGACT, GGCT, GGCX, GGNBP2, GGPS1, GGT7, GH1, GHITM, GHR, GHRL, GID4, GID8, GIGYF1, GIGYF2, GIMAP8, GIN1, GINS1, GINS2, GINS4, GIPC1, GIPC2, GIPC3, GIPR,
GIT2, GJA3, GJA4, GJB3, GJB5, GJB6, GJC1, GJC2, GJC3, GJD2, GK5, GKAP1, GLA, GLB1, GLB1L, GLB1L3, GLCCI1, GLCE, GLDC, GLDN, GLE1, GLG1, GLI1, GLI2, GLI3,
GLI4, GLIPR1L1, GLIPR2, GLIS1, GLIS2, GLMN, GLO1, GLOD4, GLRB, GLRX, GLRX2, GLRX3, GLRX5, GLS, GLS2, GLT8D1, GLT8D2, GLTP, GLUD1, GLUD2, GLUL, GLYATL1, GLYCTK, GLYR1, GM2A,
GMCL1, GMDS, GMEB1, GMEB2, GMFB, GMNC, GMNN, GMPPA, GMPPB, GMPR, GMPS, GNA11, GNA12, GNA13, GNA15, GNAI1, GNAI2, GNAI3, GNAL, GNAO1, GNAQ, GNAS, GNAT2, GNAZ, GNB1,
GNB1L, GNB2, GNB4, GNB5, GNG12, GNG13, GNG2, GNG3, GNG4, GNG5, GNL1, GNL2, GNL3, GNMT, GNPAT, GNPDA1, GNPDA2, GNPNAT1, GNPTAB, GNPTG, GNS, GOLGA2, GOLGA3, GOLGA4, GOLGA5,
GOLGA7, GOLGA7B, GOLGA8A, GOLGA8B, GOLGB1, GOLIM4, GOLM2, GOLPH3, GOLT1A, GOLT1B, GON4L, GON7, GOPC, GORAB, GORASP1, GORASP2, GOSR1, GOSR2, GOT1, GOT2, GP1BB, GP6, GPALPP1, GPAM, GPAT3,
GPAT4, GPATCH1, GPATCH11, GPATCH2, GPATCH2L, GPATCH3, GPATCH4, GPATCH8, GPBP1, GPBP1L1, GPC1, GPC5, GPCPD1, GPD1L, GPD2, GPER1, GPHN, GPHRA, GPI, GPKOW, GPLD1, GPM6B, GPN1, GPN2, GPN3,
GPR107, GPR108, GPR137, GPR137C, GPR143, GPR146, GPR153, GPR157, GPR158, GPR15LG, GPR160, GPR161, GPR17, GPR176, GPR180, GPR183, GPR19, GPR20, GPR21, GPR26, GPR27, GPR3, GPR35, GPR37, GPR37L1,
GPR39, GPR63, GPR75, GPR78, GPR83, GPRASP1, GPRC5A, GPRC5B, GPRC5C, GPRIN1, GPRIN2, GPS1, GPS2, GPSM2, GPSM3, GPT2, GPX1, GPX4, GPX5, GPX7, GRAMD1A, GRAMD1B, GRAMD1C, GRAMD2A, GRAMD2B,
GRAP2, GRB10, GRB14, GRB2, GRB7, GREB1L, GREM1, GRHL1, GRHL3, GRHPR, GRID1, GRID2, GRIFIN, GRIK1, GRIK3, GRIK4, GRIN2A, GRIN2D, GRIN3B, GRINA, GRIP1, GRIP2, GRK2, GRK3, GRK4,
GRK5, GRK6, GRM2, GRM5, GRM8, GRN, GRPEL1, GRPEL2, GRSF1, GSAP, GSDMA, GSDMD, GSE1, GSK3A, GSK3B, GSKIP, GSN, GSPT1, GSR, GSS, GSTA4, GSTCD, GSTK1, GSTM2, GSTM4,
GSTO1, GSTO2, GSTP1, GSTZ1, GSX1, GSX2, GTF2A1, GTF2A2, GTF2B, GTF2E1, GTF2E2, GTF2F1, GTF2F2, GTF2H1, GTF2H3, GTF2H4, GTF2H5, GTF2I, GTF2IRD1, GTF3A, GTF3C1, GTF3C2, GTF3C3, GTF3C4, GTF3C5,
GTF3C6, GTPBP1, GTPBP10, GTPBP2, GTPBP3, GTPBP4, GTPBP6, GTPBP8, GTSE1, GTSF1, GUCD1, GUCY1A2, GUCY1B1, GUF1, GUK1, GULP1, GUSB, GVQW3, GXYLT1, GXYLT2, GYG1, GYPC, GYS1, GZF1, H1-10,
H1-2, H1-3, H1-4, H1-5, H2AC11, H2AC12, H2AC14, H2AC18, H2AC20, H2AC21, H2AC25, H2AC4, H2AC6, H2AC7, H2AJ, H2AX, H2AZ1, H2AZ2, H2BC11, H2BC12, H2BC13, H2BC15, H2BC17, H2BC18, H2BC21,
H2BC26, H2BC3, H2BC4, H2BC5, H2BC9, H3-3A, H3C1, H4C1, H6PD, HAAO, HABP4, HACD1, HACD2, HACD3, HACD4, HACE1, HACL2, HADH, HADHA, HADHB, HAGH, HAGHL, HAND2, HAPLN1, HAPLN3,
HAPSTR1, HARBI1, HARS1, HARS2, HAS2, HAS3, HASPIN, HAT1, HAUS1, HAUS2, HAUS3, HAUS4, HAUS5, HAUS8, HAX1, HBEGF, HBM, HBP1, HBQ1, HBS1L, HBZ, HCFC1, HCFC2, HCK, HCN1,
HCN2, HCN3, HCRTR1, HCST, HDAC1, HDAC10, HDAC11, HDAC3, HDAC4, HDAC5, HDAC6, HDAC7, HDAC9, HDDC3, HDGF, HDGFL2, HDGFL3, HDHD2, HDHD3, HDHD5, HDIP1, HDLBP, HDX, HEATR1, HEATR5A,
HEATR6, HEBP1, HEBP2, HECA, HECTD1, HECTD2, HECTD3, HECTD4, HECW1, HECW2, HEG1, HELB, HELQ, HELZ, HELZ2, HEMK1, HEMK2, HENMT1, HEPH, HERC1, HERC3, HERC4, HERC5, HERC6, HERPUD1,
HERPUD2, HES1, HES2, HES3, HES4, HES5, HES6, HES7, HESX1, HEXA, HEXB, HEXD, HEXIM1, HEXIM2, HEY1, HEY2, HEYL, HFE, HFM1, HGH1, HGS, HGSNAT, HHAT, HHEX, HHIP,
HIBADH, HIBCH, HIC1, HIF1A, HIF1AN, HIGD1A, HIGD2B, HIKESHI, HILPDA, HINFP, HINT2, HINT3, HIP1, HIPK1, HIPK2, HIPK3, HIRA, HIVEP1, HIVEP2, HJURP, HJV, HK1, HK2, HLA-B, HLA-DMA,
HLCS, HLF, HLTF, HM13, HMBOX1, HMBS, HMCES, HMCN1, HMCN2, HMG20A, HMG20B, HMGA1, HMGA2, HMGB1, HMGB2, HMGCS1, HMGN1, HMGN2, HMGN3, HMGN4, HMGXB3, HMGXB4, HMMR, HMOX1, HMOX2,
HMSD, HMX3, HNF4G, HNRNPA0, HNRNPA1, HNRNPA2B1, HNRNPA3, HNRNPAB, HNRNPC, HNRNPD, HNRNPDL, HNRNPF, HNRNPH1, HNRNPH2, HNRNPK, HNRNPL, HNRNPLL, HNRNPM, HNRNPR, HNRNPU, HNRNPUL1, HNRNPUL2, HNRNPUL2-BSCL2, HOMER1, HOMER2,
HOMER3, HOMEZ, HOOK2, HOOK3, HOXA1, HOXA10, HOXA2, HOXA5, HOXA7, HOXA9, HOXB2, HOXB3, HOXB4, HOXB6, HOXB8, HOXB9, HOXC10, HOXC9, HOXD1, HOXD3, HOXD8, HP1BP3, HPCA, HPCAL1, HPCAL4,
HPDL, HPF1, HPS1, HPS3, HPS4, HPS5, HPS6, HR, HRAS, HRCT1, HRH1, HRH3, HRK, HROB, HS1BP3, HS3ST1, HS3ST2, HS3ST3A1, HS3ST3B1, HS3ST5, HS6ST1, HS6ST3, HSBP1, HSBP1L1, HSCB,
HSD11B1L, HSD11B2, HSD17B11, HSD17B12, HSD17B4, HSD17B6, HSD17B7, HSD17B8, HSD3B7, HSDL1, HSDL2, HSF1, HSF2, HSF2BP, HSF4, HSP90AA1, HSP90AB1, HSP90B1, HSPA12A, HSPA13, HSPA14, HSPA1A, HSPA1B, HSPA1L, HSPA2,
HSPA4, HSPA5, HSPA6, HSPA8, HSPA9, HSPB1, HSPB6, HSPBAP1, HSPD1, HSPE1, HSPE1-MOB4, HSPG2, HSPH1, HTATIP2, HTATSF1, HTD2, HTR1A, HTR1E, HTR2A, HTR5A, HTR6, HTR7, HTRA2, HTT, HUNK,
HUS1, HUWE1, HYAL2, HYAL3, HYCC1, HYCC2, HYI, HYKK, HYLS1, HYOU1, HYPK, IAH1, IARS1, IARS2, IBA57, IBTK, ICA1L, ICAM1, ICAM4, ICAM5, ICE1, ICE2, ICMT, ID1, ID2,
ID3, IDE, IDH1, IDH2, IDH3A, IDH3B, IDH3G, IDI1, IDNK, IDS, IDUA, IER2, IER3, IER3IP1, IER5, IER5L, IFFO2, IFI27L1, IFI6, IFIH1, IFITM1, IFITM2, IFITM3, IFITM5, IFNAR1,
IFNAR2, IFNGR1, IFNGR2, IFRD1, IFT122, IFT140, IFT20, IFT22, IFT25, IFT27, IFT38, IFT46, IFT52, IFT54, IFT56, IFT57, IFT70B, IFT74, IFT80, IFT81, IFTAP, IGBP1, IGF1R, IGF2, IGF2BP1,
IGF2BP2, IGF2BP3, IGF2R, IGFBP2, IGFBP3, IGFBP4, IGFBP5, IGFBP6, IGFBP7, IGFBPL1, IGFL4, IGFLR1, IGHMBP2, IGHV3-23, IGLV1-36, IGLV1-47, IGLV11-55, IGLV3-10, IGLV3-12, IGLV3-16, IGLV3-19, IGLV3-22, IGLV3-32, IGLV4-69, IGLV6-57,
IGLV9-49, IGSF11, IGSF3, IGSF8, IGSF9, IK, IKBIP, IKBKB, IKBKE, IKBKG, IKZF1, IKZF2, IKZF3, IKZF4, IKZF5, IL10RA, IL11, IL11RA, IL12A, IL12B, IL12RB2, IL13RA1, IL15, IL15RA, IL17D,
IL17RA, IL17RB, IL17RC, IL18, IL18R1, IL1R1, IL1RAP, IL20, IL20RA, IL21R, IL23A, IL27RA, IL36R, IL40, IL4I1, IL4R, IL5, IL5RA, IL6, IL6R, IL6ST, IL7, ILDR2, ILF2, ILF3,
ILK, IMMP1L, IMMP2L, IMMT, IMP3, IMP4, IMPA1, IMPA2, IMPACT, IMPDH1, IMPDH2, INAFM1, INAFM2, INAVA, INCA1, INCENP, INF2, ING1, ING2, ING3, ING4, ING5, INHA, INHBA, INHBB,
INKA1, INKA2, INO80, INO80B, INO80B-WBP1, INO80C, INO80D, INO80E, INPP1, INPP4A, INPP4B, INPP5A, INPP5B, INPP5E, INPP5F, INPP5K, INPPL1, INSIG1, INSIG2, INSM1, INSM2, INSR, INSRR, INSYN1, INSYN2A,
INTS1, INTS10, INTS11, INTS12, INTS13, INTS14, INTS15, INTS2, INTS3, INTS4, INTS5, INTS6, INTS6L, INTS7, INTS8, INTS9, INTU, INVS, IP6K1, IP6K2, IPMK, IPO11, IPO13, IPO4, IPO5,
IPO7, IPO8, IPO9, IPPK, IQANK1, IQCB1, IQCE, IQCH, IQCN, IQGAP2, IQSEC1, IQSEC2, IQUB, IRAK1, IRAK2, IRAK4, IREB2, IRF1, IRF2, IRF2BP1, IRF2BP2, IRF2BPL, IRF3, IRF4, IRF5,
IRF6, IRF7, IRF8, IRGQ, IRS1, IRS2, IRX1, IRX3, IRX4, IRX5, ISCA2, ISCU, ISG15, ISG20L2, ISL1, ISL2, ISLR2, ISM1, ISM2, ISOC1, IST1, ISY1, ISYNA1, ITCH, ITGA1,
ITGA11, ITGA2, ITGA2B, ITGA3, ITGA4, ITGA5, ITGA6, ITGA7, ITGA9, ITGAE, ITGAV, ITGB1, ITGB1BP1, ITGB2, ITGB3, ITGB3BP, ITGB4, ITGB5, ITGB8, ITK, ITM2B, ITM2C, ITPK1, ITPKA, ITPKB,
ITPKC, ITPR1, ITPR2, ITPR3, ITPRID2, ITPRIP, ITPRIPL2, ITSN1, ITSN2, IVD, IVNS1ABP, IWS1, IZUMO1, IZUMO4, JADE1, JADE2, JADE3, JAG1, JAG2, JAGN1, JAK1, JAK2, JAK3, JAKMIP2, JARID2,
JAZF1, JCAD, JDP2, JHY, JKAMP, JMJD1C, JMJD4, JMJD6, JMJD7, JMJD8, JMY, JOSD1, JOSD2, JPH1, JPH2, JPT1, JPT2, JRK, JRKL, JSRP1, JTB, JUN, JUNB, JUND, JUP,
KANK1, KANK2, KANK3, KANK4, KANSL1, KANSL2, KANSL3, KANTR, KARS1, KAT14, KAT2B, KAT5, KAT6A, KAT6B, KAT7, KAT8, KATNA1, KATNAL1, KATNAL2, KATNB1, KATNBL1, KATNIP, KAZALD1, KAZN, KBTBD2,
KBTBD3, KBTBD4, KBTBD6, KBTBD7, KBTBD8, KCMF1, KCNA4, KCNA7, KCNAB2, KCNAB3, KCNB1, KCNB2, KCNC1, KCNC2, KCNC3, KCNC4, KCND3, KCNE3, KCNG1, KCNG3, KCNH1, KCNH2, KCNH3, KCNH4, KCNH5,
KCNH6, KCNH8, KCNIP1, KCNIP2, KCNIP3, KCNIP4, KCNJ10, KCNJ11, KCNJ2, KCNJ5, KCNK1, KCNK12, KCNK13, KCNK3, KCNK4, KCNK5, KCNK6, KCNMA1, KCNMB4, KCNQ2, KCNQ4, KCNS1, KCNS2, KCNT1, KCNT2,
KCTD1, KCTD10, KCTD11, KCTD12, KCTD13, KCTD15, KCTD16, KCTD17, KCTD18, KCTD19, KCTD2, KCTD20, KCTD3, KCTD5, KCTD6, KCTD7, KCTD8, KCTD9, KDELR1, KDELR2, KDELR3, KDF1, KDM1A, KDM1B, KDM2A,
KDM2B, KDM3A, KDM3B, KDM4A, KDM4B, KDM4C, KDM4D, KDM5A, KDM5B, KDM5C, KDM6A, KDM6B, KDM7A, KDM8, KDR, KDSR, KEAP1, KEL, KGD4, KHDC1, KHDC4, KHDRBS1, KHDRBS3, KHK, KHNYN,
KHSRP, KIAA0040, KIAA0232, KIAA0319, KIAA0319L, KIAA0513, KIAA0586, KIAA0753, KIAA0825, KIAA0930, KIAA1143, KIAA1191, KIAA1217, KIAA1328, KIAA1549, KIAA1586, KIAA1614, KIAA1671, KIAA1958, KIAA2013, KICS2, KIF11, KIF12, KIF13A, KIF14,
KIF15, KIF16B, KIF17, KIF18A, KIF18B, KIF1B, KIF1C, KIF20A, KIF20B, KIF21A, KIF21B, KIF22, KIF26A, KIF26B, KIF2A, KIF2C, KIF3A, KIF3B, KIF5A, KIF5B, KIF7, KIF9, KIFBP, KIFC1, KIFC2,
KIFC3, KIN, KIR3DL3, KIRREL1, KIRREL3, KISS1R, KITLG, KIZ, KLC1, KLC2, KLF1, KLF10, KLF13, KLF14, KLF16, KLF2, KLF3, KLF4, KLF5, KLF6, KLF7, KLHDC1, KLHDC10, KLHDC2, KLHDC3,
KLHDC4, KLHDC7A, KLHDC7B, KLHDC8A, KLHDC8B, KLHL11, KLHL12, KLHL13, KLHL17, KLHL18, KLHL2, KLHL20, KLHL21, KLHL22, KLHL23, KLHL24, KLHL25, KLHL27, KLHL28, KLHL29, KLHL3, KLHL32, KLHL35, KLHL36, KLHL42,
KLHL5, KLHL7, KLHL8, KLHL9, KLK13, KLK4, KLLN, KLRG1, KLRG2, KMT2A, KMT2B, KMT2C, KMT2D, KMT2E, KMT5A, KMT5B, KMT5C, KNDC1, KNOP1, KNSTRN, KNTC1, KPNA1, KPNA3, KPNA4, KPNA5,
KPNA6, KPNB1, KPTN, KRABD2, KRABD3, KRAS, KRCC1, KREMEN2, KRIT1, KRR1, KRT10, KRT10-AS1, KRT16, KRT17, KRT18, KRT19, KRT222, KRT3, KRT5, KRT7, KRT72, KRT8, KRT80, KRTAP10-6, KRTCAP2,
KRTDAP, KSR1, KSR2, KTI12, KTN1, KXD1, KY, KYAT1, L2HGDH, L3HYPDH, L3MBTL1, L3MBTL3, LACC1, LACTB, LACTB2, LAD1, LAGE3, LAMA2, LAMA3, LAMA5, LAMB1, LAMB2, LAMC1, LAMC2, LAMC3,
LAMP1, LAMP3, LAMTOR1, LAMTOR2, LAMTOR4, LAMTOR5, LANCL1, LANCL2, LARGE2, LARP1, LARP1B, LARP4B, LARP6, LARS1, LARS2, LAS1L, LASP1, LATS1, LATS2, LAYN, LBH, LBHD1, LBR, LBX1, LBX2,
LCA5, LCA5L, LCLAT1, LCMT2, LCN10, LCN12, LCN8, LCN9, LCOR, LCORL, LCP1, LCTL, LDAF1, LDAH, LDB1, LDHA, LDHB, LDLR, LDLRAD3, LDLRAD4, LDLRAP1, LDOC1, LEF1, LEKR1, LEMD1,
LEMD2, LEMD3, LENEP, LENG1, LENG8, LEO1, LEPR, LEPROT, LEPROTL1, LETM1, LETMD1, LFNG, LGALS1, LGALS12, LGALS3, LGALS8, LGALSL, LGI2, LGI3, LGMN, LGR4, LGR5, LGR6, LHB, LHFPL2,
LHFPL6, LHX1, LHX2, LHX3, LHX4, LHX5, LHX6, LHX9, LIAS, LIAT1, LIFR, LIG1, LIG3, LIG4, LILRB3, LIMA1, LIMD1, LIMD2, LIMK2, LIMS1, LIMS2, LIN28A, LIN52, LIN54, LIN7B,
LIN7C, LIN9, LINGO1, LINS1, LIPA, LIPC, LIPE, LIPG, LIPT1, LIPT2, LITAF, LITAFD, LIX1L, LLGL2, LMAN2, LMBR1, LMBR1L, LMBRD2, LMF1, LMF2, LMLN, LMNA, LMNB1, LMNB2, LMNTD2,
LMO1, LMO2, LMO4, LMOD1, LMTK2, LMX1A, LNP1, LNPEP, LNPK, LNX2, LOC102723971, LOC112694756, LOC441493, LOC645967, LOC730098, LONP1, LONP2, LONRF3, LOXL2, LOXL3, LOXL4, LPAR1, LPAR2, LPAR5, LPCAT1,
LPCAT3, LPCAT4, LPGAT1, LPIN1, LPIN2, LPIN3, LPXN, LRAT, LRATD1, LRATD2, LRBA, LRCH1, LRCH3, LRCH4, LRCOL1, LRFN2, LRFN3, LRFN4, LRFN5, LRIF1, LRIG1, LRIG2, LRIG3, LRMDA, LRP1,
LRP10, LRP11, LRP12, LRP2, LRP2BP, LRP3, LRP5, LRP5L, LRP6, LRP8, LRPAP1, LRPPRC, LRR1, LRRC1, LRRC10B, LRRC14, LRRC2, LRRC20, LRRC23, LRRC24, LRRC26, LRRC27, LRRC28, LRRC32, LRRC34,
LRRC36, LRRC37A3, LRRC37B, LRRC3C, LRRC4, LRRC40, LRRC41, LRRC42, LRRC43, LRRC45, LRRC47, LRRC49, LRRC4C, LRRC56, LRRC57, LRRC58, LRRC59, LRRC61, LRRC63, LRRC7, LRRC71, LRRC74B, LRRC75A, LRRC75B, LRRC8A,
LRRC8B, LRRC8C, LRRC8D, LRRC8E, LRRD1, LRRFIP1, LRRIQ3, LRRK1, LRRK2, LRRN1, LRRN2, LRRTM1, LRSAM1, LRTOMT, LRWD1, LSG1, LSM1, LSM10, LSM11, LSM14A, LSM14B, LSM2, LSM3, LSM4, LSM5,
LSM6, LSM7, LSM8, LSP1, LSR, LSS, LTA, LTA4H, LTAP1, LTB4R, LTBP1, LTBP2, LTBP3, LTBP4, LTBR, LTK, LTN1, LTO1, LTV1, LUC7L, LUC7L2, LUC7L3, LURAP1, LUZP1, LUZP2,
LVRN, LXN, LY6G5C, LY6G6C, LY6G6F, LY75, LYAR, LYL1, LYN, LYNX1, LYPD3, LYPD5, LYPD6, LYPLA1, LYPLA2, LYPLAL1, LYRM1, LYRM2, LYRM4, LYRM7, LYRM9, LYSET, LYSMD1, LYSMD2, LYSMD3,
LYSMD4, LYST, LZIC, LZTFL1, LZTR1, LZTS1, LZTS2, LZTS3, M6PR, MAB21L3, MACF1, MACIR, MACO1, MACROD1, MACROH2A1, MACROH2A2, MAD1L1, MAD2L1, MAD2L1BP, MAD2L2, MADCAM1, MADD, MAEA, MAEL, MAF,
MAF1, MAFA, MAFB, MAFG, MAFK, MAGED1, MAGEF1, MAGI1, MAGI2, MAGI3, MAGOH, MAGOHB, MAIP1, MAK16, MALT1, MAMDC4, MAML1, MAML2, MAML3, MAMSTR, MAN1A1, MAN1A2, MAN1B1, MAN1C1, MAN2A1,
MAN2A2, MAN2B1, MAN2B2, MAN2C1, MANBA, MANBAL, MANEA, MANEAL, MANSC1, MAOB, MAP1A, MAP1B, MAP1LC3A, MAP1LC3B, MAP1LC3B2, MAP1S, MAP2, MAP2K1, MAP2K2, MAP2K3, MAP2K4, MAP2K5, MAP2K7, MAP3K1, MAP3K10,
MAP3K11, MAP3K12, MAP3K14, MAP3K2, MAP3K20, MAP3K3, MAP3K4, MAP3K5, MAP3K6, MAP3K7, MAP3K7CL, MAP3K8, MAP3K9, MAP4, MAP4K1, MAP4K2, MAP4K3, MAP4K4, MAP4K5, MAP6D1, MAP7, MAP7D1, MAPDA, MAPK1, MAPK10,
MAPK11, MAPK12, MAPK13, MAPK14, MAPK1IP1L, MAPK3, MAPK4, MAPK6, MAPK7, MAPK8, MAPK8IP1, MAPK8IP2, MAPK8IP3, MAPK9, MAPKAP1, MAPKAPK3, MAPKAPK5, MAPKBP1, MAPRE2, MAPT, MARCHF10, MARCHF2, MARCHF3, MARCHF4, MARCHF5,
MARCHF6, MARCHF7, MARCHF8, MARCHF9, MARF1, MARK1, MARK2, MARK3, MARK4, MARS1, MARS2, MARVELD1, MARVELD2, MASP2, MAST1, MAST2, MAST3, MAST4, MASTL, MAT2A, MAT2B, MATCAP1, MATCAP2, MATN2, MATR3,
MAU2, MAX, MAZ, MBD1, MBD2, MBD3, MBD3L1, MBD4, MBD5, MBD6, MBIP, MBLAC1, MBLAC2, MBNL1, MBNL3, MBOAT1, MBOAT2, MBOAT7, MBP, MBTD1, MBTPS1, MBTPS2, MC1R, MC5R, MCAM,
MCAT, MCC, MCCC1, MCCC2, MCEE, MCF2, MCF2L2, MCFD2, MCIDAS, MCL1, MCM10, MCM2, MCM3AP, MCM4, MCM5, MCM6, MCM7, MCM8, MCM9, MCMBP, MCOLN1, MCOLN3, MCPH1, MCRIP1, MCRIP2,
MCRS1, MCTP1, MCTP2, MCU, MCUB, MCUR1, MDFI, MDFIC, MDGA1, MDGA2, MDH1, MDH2, MDK, MDM2, MDM4, MDN1, MDP1, MDS2, ME1, MEA1, MEAF6, MEAK7, MECOM, MECR, MED1,
MED10, MED12, MED12L, MED13, MED13L, MED14, MED15, MED16, MED17, MED18, MED20, MED21, MED22, MED23, MED24, MED25, MED27, MED28, MED29, MED30, MED4, MED7, MED8, MED9, MEF2A,
MEF2B, MEF2C, MEF2D, MEGF6, MEGF8, MEGF9, MEIS1, MEIS2, MELK, MELTF, MEMO1, MEN1, MEPCE, MERTK, MESD, MEST, MET, METAP1, METAP1D, METAP2, METRN, METRNL, METTL1, METTL13, METTL14,
METTL15, METTL17, METTL21A, METTL22, METTL23, METTL25, METTL25B, METTL26, METTL27, METTL2B, METTL3, METTL5, METTL6, METTL8, METTL9, MEX3A, MEX3B, MEX3C, MFAP3, MFAP3L, MFGE8, MFHAS1, MFN1, MFN2, MFNG,
MFSD1, MFSD11, MFSD12, MFSD2A, MFSD2B, MFSD6, MFSD8, MGAT1, MGAT2, MGAT4A, MGAT4B, MGAT5, MGAT5B, MGME1, MGMT, MGRN1, MGST1, MGST2, MGST3, MIA2, MIA3, MIB1, MIB2, MICAL1, MICAL2,
MICAL3, MICALL1, MICALL2, MICB, MICOS10, MICOS10-NBL1, MICOS13, MICU1, MICU2, MICU3, MID1, MID2, MIDEAS, MIDN, MIEF1, MIEF2, MIEN1, MIER1, MIF4GD, MIGA1, MIGA2, MIIP, MIMS1, MIMS2, MINAR1,
MINDY1, MINDY2, MINDY3, MINDY4, MINK1, MINPP1, MIOS, MIPEP, MIPOL1, MIR1915HG, MIR9-1HG, MIS12, MIS18A, MIS18BP1, MISFA, MISO1, MISP3, MITD1, MITF, MIX23, MIXL1, MKI67, MKKS, MKLN1, MKNK1,
MKNK2, MKRN2, MKRN3, MKS1, MKX, MLEC, MLF1, MLF2, MLH1, MLIP, MLKL, MLLT1, MLLT3, MLLT6, MLNR, MLPH, MLX, MLXIP, MLXIPL, MLYCD, MMAB, MMACHC, MMADHC, MMD, MME,
MMP14, MMP15, MMP16, MMP17, MMP2, MMP25, MMP28, MMP7, MMRN2, MMS19, MMS22L, MN1, MNAT1, MND1, MNT, MNX1, MOAP1, MOB1A, MOB1B, MOB3A, MOB3B, MOB3C, MOB4, MOCOS, MOCS1,
MOCS3, MOGAT1, MOGS, MOK, MON1A, MON1B, MON2, MORC2, MORC3, MORC4, MORF4L1, MORN1, MORN2, MORN4, MORN5, MOS, MOSMO, MOSPD1, MOSPD2, MOSPD3, MOV10, MOV10L1, MOXD1, MPC1, MPC2,
MPDU1, MPDZ, MPG, MPHOSPH10, MPHOSPH6, MPHOSPH8, MPHOSPH9, MPI, MPIG6B, MPLKIP, MPND, MPP1, MPP2, MPP3, MPPE1, MPRIP, MPST, MPV17, MPV17L2, MPZL1, MPZL2, MRAP2, MRAS, MRC2, MRE11,
MRFAP1L1, MRGBP, MRI1, MRM1, MRM2, MRM3, MROH1, MRPL1, MRPL11, MRPL12, MRPL13, MRPL14, MRPL15, MRPL16, MRPL17, MRPL18, MRPL19, MRPL20, MRPL21, MRPL22, MRPL24, MRPL27, MRPL28, MRPL3, MRPL30,
MRPL32, MRPL33, MRPL34, MRPL35, MRPL36, MRPL37, MRPL38, MRPL39, MRPL4, MRPL40, MRPL41, MRPL43, MRPL44, MRPL47, MRPL48, MRPL49, MRPL50, MRPL51, MRPL52, MRPL53, MRPL54, MRPL55, MRPL57, MRPL58, MRPL9,
MRPS10, MRPS12, MRPS14, MRPS15, MRPS16, MRPS17, MRPS18A, MRPS18B, MRPS18C, MRPS2, MRPS23, MRPS24, MRPS25, MRPS26, MRPS27, MRPS28, MRPS30, MRPS31, MRPS34, MRPS35, MRPS5, MRPS6, MRPS7, MRRF, MRS2,
MRTFA, MRTO4, MS4A13, MSANTD2, MSANTD3, MSC, MSH3, MSH5, MSH6, MSI1, MSI2, MSL1, MSL2, MSL3, MSLNL, MSMO1, MSMP, MSN, MSRA, MSRB1, MSRB2, MST1, MST1R, MSTO1, MSX1
